neuron development (GO:0048666)
Drosophila melanogaster, FlyEnrichr library GO Biological Process 2018

Set type: genes annotated to a Gene Ontology biological process

Genes (48):
- ana1 (anastral spindle 1)
- babo (baboon)
- bchs (blue cheese)
- bsk (basket)
- Cdc42 (Cell division cycle 42)
- chinmo (Chronologically inappropriate morphogenesis)
- CSN8 (COP9 signalosome subunit 8)
- dati (datilografo)
- Dif (Dorsal-related immunity factor)
- dila (dilatory)
- dl (dorsal)
- dos (daughter of sevenless)
- Dredd (Death related ced-3/Nedd2-like caspase)
- Dscam1 (Down syndrome cell adhesion molecule 1)
- Dsor1 (Downstream of raf1)
- ebi (ebi)
- edl (ETS-domain lacking)
- egh (egghead)
- Fas2 (Fasciclin 2)
- Fmr1 (Fragile X messenger ribonucleoprotein 1)
- fru (fruitless)
- fry (furry)
- fuss (fussel)
- hep (hemipterous)
- M6 (M6)
- Manf (Mesencephalic astrocyte-derived neurotrophic factor)
- Med (Medea)
- Mkk4 (MAP kinase kinase 4)
- nab (nab)
- ph-p (polyhomeotic proximal)
- pnt (pointed)
- Pph13 (PvuII-PstI homology 13)
- put (punt)
- Rac1 (Rac1)
- Raf (Raf oncogene)
- Ras85D (Ras oncogene at 85D)
- Rel (Relish)
- sdt (stardust)
- seq (sequoia)
- sky (skywalker)
- Smox (Smad on X)
- Snoo (Sno oncogene)
- Spn (Spinophilin)
- sqz (squeeze)
- stai (stathmin)
- tau (tau)
- Tollo (tollo)
- Ube3a (Ubiquitin protein ligase E3A)
